Organism: Homo sapiens
Source: Harmonizome dataset CCLE Cell Line Gene CNV Profiles
Set type: cell line
Association: gene-cell line associations by copy number variation of gene across cell lines
Measurement: copy number variation by microarray

High copy number (77):
- ZNF518A (zinc finger protein 518A)
- MCF2L (MCF.2 cell line derived transforming sequence like)
- FAM153CP (family with sequence similarity 153 member C, pseudogene)
- CIMAP2 (ciliary microtubule associated protein 2)
- PARD3B (par-3 family cell polarity regulator beta)
- PIWIL1 (piwi like RNA-mediated gene silencing 1)
- LOC100190940
- FZD10 (frizzled class receptor 10)
- FZD10-AS1 (FZD10 antisense RNA 1)
- DRAM1 (DNA damage regulated autophagy modulator 1)
- WASHC3 (WASH complex subunit 3)
- NUP37 (nucleoporin 37)
- UTP20 (UTP20 small subunit processome component)
- SPIC (Spi-C transcription factor)
- ARL1 (ARF like GTPase 1)
- IGF1 (insulin like growth factor 1)
- MYBPC1 (myosin binding protein C1)
- SYCP3 (synaptonemal complex protein 3)
- CHPT1 (choline phosphotransferase 1)
- LINC00485 (long independently transcribed non-coding RNA 485)
- ASCL1 (achaete-scute family bHLH transcription factor 1)
- C12orf42 (chromosome 12 open reading frame 42)
- PMCH (pro-melanin concentrating hormone)
- RAN (RAN, member RAS oncogene family)
- STAB2 (stabilin 2)
- PARPBP (PARP1 binding protein)
- SLC41A2 (solute carrier family 41 member 2)
- LINC01257 (long independently transcribed non-coding RNA 1257)
- RIMBP2 (RIMS binding protein 2)
- GNPTAB (N-acetylglucosamine-1-phosphate transferase subunits alpha and beta)
- MIR3612 (microRNA 3612)
- STX2 (syntaxin 2)
- SLC5A8 (solute carrier family 5 member 8)
- PAH (phenylalanine hydroxylase)
- SLC15A4 (solute carrier family 15 member 4)
- GLT1D1 (glycosyltransferase 1 domain containing 1)
- PHETA1 (PH domain containing endocytic trafficking adaptor 1)
- TCP11L2 (t-complex 11 like 2)
- POLR3B (RNA polymerase III subunit B)
- ANO4 (anoctamin 4)
- CKAP4 (cytoskeleton associated protein 4)
- NUAK1 (NUAK family kinase 1)
- SLC17A8 (solute carrier family 17 member 8)
- GAS2L3 (growth arrest specific 2 like 3)
- NR1H4 (nuclear receptor subfamily 1 group H member 4)
- ACTR6 (actin related protein 6)
- MIR4497 (microRNA 4497)
- GOLGA2P5 (GOLGA2 pseudogene 5)
- MIR1827 (microRNA 1827)
- TRPV4 (transient receptor potential cation channel subfamily V member 4)
- TCHP (trichoplein keratin filament binding)
- GLTP (glycolipid transfer protein)
- GIT2 (GIT ArfGAP 2)
- MIR4303 (microRNA 4303)
- ALDH1L2 (aldehyde dehydrogenase 1 family member L2)
- ANKRD13A (ankyrin repeat domain 13A)
- C12orf76 (chromosome 12 open reading frame 76)
- MIR135A2 (microRNA 135a-2)
- SH2B3 (SH2B adaptor protein 3)
- MIR1251 (microRNA 1251)
- NT5DC3 (5'-nucleotidase domain containing 3)
- CCDC63 (coiled-coil domain containing 63)
- PRDM4 (PR/SET domain 4)
- ASCL4 (achaete-scute family bHLH transcription factor 4)
- PWP1 (PWP1 homolog, endonuclein)
- PPP1CC (protein phosphatase 1 catalytic subunit gamma)
- TDG (thymine DNA glycosylase)
- MIR3652 (microRNA 3652)
- HSP90B1 (heat shock protein 90 beta family member 1)
- UQCC6 (ubiquinol-cytochrome c reductase complex assembly factor 6)
- TMEM263 (transmembrane protein 263)
- MIR3922 (microRNA 3922)
- MTERF2 (mitochondrial transcription termination factor 2)
- DEPDC4 (DEP domain containing 4)
- SCYL2 (SCY1 like pseudokinase 2)
- FOXN4 (forkhead box N4)
- ADGRD1 (adhesion G protein-coupled receptor D1)

Low copy number (12):
PIK3CA, PNPLA6, ORC4, ARHGAP22, FER1L6, LOC339166, PPFIA2, SCARB1, TEAD1, ACKR3, WASHC2C, AGAP4

Gene list: CL40
cell line derived from large_intestine (Cancer Cell Line Encyclopedia)
